# Extrahepatic Cholangiocarcinoma

Organism: Homo sapiens
Source: DisGeNET, all sources
Class: Neoplastic Process

Score 0.3 or more (24):
TP53, ERBB2, EGFR, KRAS, IDH1, SMAD4, FGFR2, IDH2, IL6, PTEN, BAP1, GNAS, NOS2, PEG3, PRKACA, PRKACB, PTGS2, ROBO2, SLC5A5, ARID1A, MSLN, RNF43, PBRM1, KMT2C

Score below 0.1, mostly text-mined (95):
- CD274 (CD274 molecule)
- ALB (albumin)
- BRAF (B-Raf proto-oncogene, serine/threonine kinase)
- PDCD1 (programmed cell death 1)
- VEGFA (vascular endothelial growth factor A)
- RASSF1 (Ras association domain family member 1)
- WWOX (WW domain containing oxidoreductase)
- ALPI (alkaline phosphatase, intestinal)
- ALPP (alkaline phosphatase, placental)
- BCL2 (BCL2 apoptosis regulator)
- CD47 (CD47 molecule)
- CDKN1B (cyclin dependent kinase inhibitor 1B)
- CDO1 (cysteine dioxygenase type 1)
- CEACAM5 (CEA cell adhesion molecule 5)
- CKS1B (CDC28 protein kinase regulatory subunit 1B)
- ATF2 (activating transcription factor 2)
- CRK (CRK proto-oncogene, adaptor protein)
- MAPK14 (mitogen-activated protein kinase 14)
- CTNNB1 (catenin beta 1)
- DAPK1 (death associated protein kinase 1)
- DMBT1 (deleted in malignant brain tumors 1)
- EGF (epidermal growth factor)
- EGI (epilepsy, generalized, idiopathic)
- ERBB3 (erb-b2 receptor tyrosine kinase 3)
- ERBB4 (erb-b2 receptor tyrosine kinase 4)
- EZH2 (enhancer of zeste 2 polycomb repressive complex 2 subunit)
- FABP5 (fatty acid binding protein 5)
- FBN2 (fibrillin 2)
- FOXC2 (forkhead box C2)
- FOXO3 (forkhead box O3)
- GLUD1 (glutamate dehydrogenase 1)
- GNB3 (G protein subunit beta 3)
- GSTP1 (glutathione S-transferase pi 1)
- HRAS (HRas proto-oncogene, GTPase)
- IAPP (islet amyloid polypeptide)
- ICAM1 (intercellular adhesion molecule 1)
- IFI27 (interferon alpha inducible protein 27)
- IL10 (interleukin 10)
- L1CAM (L1 cell adhesion molecule)
- LAMC2 (laminin subunit gamma 2)
- STMN1 (stathmin 1)
- LGALS3 (galectin 3)
- MCL1 (MCL1 apoptosis regulator, BCL2 family member)
- MEN1 (menin 1)
- MST1 (macrophage stimulating 1)
- NEUROG1 (neurogenin 1)
- PIK3CA (phosphatidylinositol-4,5-bisphosphate 3-kinase catalytic subunit alpha)
- MAPK1 (mitogen-activated protein kinase 1)
- PSMD9 (proteasome 26S subunit, non-ATPase 9)
- RARRES1 (retinoic acid receptor responder 1)
- ROS1 (ROS proto-oncogene 1, receptor tyrosine kinase)
- SKP2 (S-phase kinase associated protein 2)
- SOX4 (SRY-box transcription factor 4)
- TGFBR2 (transforming growth factor beta receptor 2)
- THY1 (Thy-1 cell surface antigen)
- TP53BP1 (tumor protein p53 binding protein 1)
- TPM1 (tropomyosin 1)
- TWIST1 (twist family bHLH transcription factor 1)
- UGDH (UDP-glucose 6-dehydrogenase)
- VEGFC (vascular endothelial growth factor C)
- WNT1 (Wnt family member 1)
- AIMP2 (aminoacyl tRNA synthetase complex interacting multifunctional protein 2)
- HMGA2 (high mobility group AT-hook 2)
- BECN1 (beclin 1)
- GPRC5A (G protein-coupled receptor class C group 5 member A)
- EBAG9 (estrogen receptor binding site associated antigen 9)
- CD163 (CD163 molecule)
- GRAP2 (GRB2 related adaptor protein 2)
- H6PD (hexose-6-phosphate dehydrogenase/glucose 1-dehydrogenase)
- CIB1 (calcium and integrin binding 1)
- ZNRD2 (zinc ribbon domain containing 2)
- AHSA1 (activator of HSP90 ATPase activity 1)
- DCTN6 (dynactin subunit 6)
- DEPP1 (DEPP autophagy regulator 1)
- SMUG1 (single-strand-selective monofunctional uracil-DNA glycosylase 1)
- RNF19A (ring finger protein 19A, RBR E3 ubiquitin protein ligase)
- POLDIP2 (DNA polymerase delta interacting protein 2)
- FOXP1 (forkhead box P1)
- FOXP3 (forkhead box P3)
- TMED7 (transmembrane p24 trafficking protein 7)
- CRYL1 (crystallin lambda 1)
- MED15 (mediator complex subunit 15)
- FOXJ2 (forkhead box J2)
- GOPC (golgi associated PDZ and coiled-coil motif containing)
- VTCN1 (V-set domain containing T cell activation inhibitor 1)
- MAGT1 (magnesium transporter 1)
- MSI2 (musashi RNA binding protein 2)
- CKS1BP7 (CDC28 protein kinase regulatory subunit 1B pseudogene 7)
- GPBAR1 (G protein-coupled bile acid receptor 1)
- TICAM2 (TIR domain containing adaptor molecule 2)
- MIR221 (microRNA 221)
- MIR34A (microRNA 34a)
- TMED7-TICAM2 (TMED7-TICAM2 readthrough)
- PCAT1 (prostate cancer associated transcript 1)
- H3P23 (H3 histone pseudogene 23)

UMLS: C3805278
